# Tracheal cells, Wing

Organism: Drosophila melanogaster
Source: singleCellBase
Tissue: Wing

Markers, PMID 31455604 (1):
Breathless

Papers: DrosophilaSingle cell transcriptomic landscapes of pattern formation, proliferation and growth in wing imaginal discs
